N-acetyltransferase activity
Dictyostelium discoideum, Gene Ontology annotations

Catalysis of the transfer of an acetyl group to a nitrogen atom on the acceptor molecule.

Identifier: GO:0008080
Parent terms: is a acetyltransferase activity
Child terms with annotated genes: arylamine N-acetyltransferase activity (3); glucosamine 6-phosphate N-acetyltransferase activity (1); heparan-alpha-glucosaminide N-acetyltransferase activity (2); protein N-acetyltransferase activity (67); tRNA cytidine N4-acetyltransferase activity (1); mRNA cytidine N-acetyltransferase activity (1); 18S rRNA cytidine N-acetyltransferase activity (1)
Aspect: molecular function
Evidence codes: IBA biological aspect of ancestor; IEA electronic annotation

Genes annotated directly (3):
- DDB_G0279851 (GCN5-related N-acetyltransferase): enables, IBA; IEA
- DDB_G0293514 (hypothetical protein): enables, IEA; IBA
- DDB_G0287305 (hypothetical protein): enables, IEA; IBA

Genes annotated directly: enables, IEA (5):
DDB_G0276117 DDB_G0288865 gna1 nat10 nat9

Genes annotated directly: enables, IBA (5):
DDB_G0280453, DDB_G0271268, DDB_G0288981, DDB_G0286283, DDB_G0287309

Further genes annotated to more specific terms (70):
- DDB_G0267800 (hypothetical protein)
- DDB_G0267804 (hypothetical protein)
- DDB_G0267812 (hypothetical protein)
- DDB_G0267828 (hypothetical protein)
- DDB_G0267880 (hypothetical protein)
- DDB_G0267988 (hypothetical protein)
- DDB_G0268350 (hypothetical protein)
- DDB_G0269374 (hypothetical protein)
- DDB_G0269402 (hypothetical protein)
- DDB_G0270192 (hypothetical protein)
- DDB_G0270632 (hypothetical protein)
- DDB_G0271384 (hypothetical protein)
- DDB_G0272194 (hypothetical protein)
- DDB_G0274269 (hypothetical protein)
- DDB_G0275017 (HAM group protein)
- DDB_G0275159 (hypothetical protein)
- DDB_G0275189 (hypothetical protein)
- DDB_G0275591 (hypothetical protein)
- DDB_G0275739 (hypothetical protein)
- DDB_G0275835 (hypothetical protein)
- DDB_G0276719 (hypothetical protein)
- DDB_G0277111 (hypothetical protein)
- DDB_G0277495 (hypothetical protein)
- DDB_G0277567 (hypothetical protein)
- DDB_G0278681 (hypothetical protein)
- DDB_G0278749 (hypothetical protein)
- DDB_G0279051 (hypothetical protein)
- DDB_G0279673 (hypothetical protein)
- DDB_G0279699 (HAM group protein)
- DDB_G0279751 (hypothetical protein)
- DDB_G0280845 (hypothetical protein)
- DDB_G0281289 (hypothetical protein)
- DDB_G0282155 (hypothetical protein)
- DDB_G0282411 (hypothetical protein)
- DDB_G0283499 (hypothetical protein)
- DDB_G0283545 (hypothetical protein)
- DDB_G0284063 (hypothetical protein)
- DDB_G0284097 (hypothetical protein)
- DDB_G0284311 (hypothetical protein)
- DDB_G0285047 (hypothetical protein)
- DDB_G0285803 (hypothetical protein)
- DDB_G0286295 (hypothetical protein)
- DDB_G0286315 (transmembrane protein)
- DDB_G0286807 (hypothetical protein)
- DDB_G0288341 (hypothetical protein)
- DDB_G0288503 (arylamine N-acetyltransferase family protein)
- DDB_G0288507 (arylamine N-acetyltransferase family protein)
- DDB_G0288509 (arylamine N-acetyltransferase family protein)
- DDB_G0288555 (hypothetical protein)
- DDB_G0288693 (hypothetical protein)
- DDB_G0288965 (hypothetical protein)
- DDB_G0289019 (hypothetical protein)
- DDB_G0289581 (GCN5-related N-acetyltransferase)
- DDB_G0290449 (GCN5-related N-acetyltransferase)
- DDB_G0290977 (hypothetical protein)
- DDB_G0291854 (hypothetical protein)
- DDB_G0292006 (GCN5-related N-acetyltransferase)
- DDB_G0292230 (hypothetical protein)
- DDB_G0293050 (hypothetical protein)
- DDB_G0293612 (hypothetical protein)
- eco1 (GCN5-related N-acetyltransferase)
- gcn5 (GCN5-related N-acetyltransferase)
- hbx13 (homeodomain containing protein)
- med15 (hypothetical protein)
- mybW (myb domain-containing protein)
- nat13 (GCN5-related N-acetyltransferase)
- nat5 (N-acetyltransferase 5)
- natA (N-acetyltransferase complex subunit)
- taf1 (HAF group protein)
- tra1 (PIKK family protein kinase)
